endometriosis of pelvic peritoneum
Mus musculus, Alliance of Genome Resources disease annotations

A female reproductive system disease characterized by the growth of endometrial tissue that is located in the pelvic peritoneum.

Identifier: DOID:11429
Parent terms: is a endometriosis
Evidence codes: IEA electronic annotation

Associated genes (1):
- Cd68 (CD68 antigen): marker via orthology, IEA based on CD68 (Hsa)
